eisosome filament
Saccharomyces cerevisiae S288C, Gene Ontology annotations

A filamentous cortical structure formed, in S. pombe, by the eisosome component Pil1.

Identifier: GO:0036286
Synonyms: linear eisosome
Parent terms: is a protein-containing complex; part of cortical cytoskeleton; part of eisosome
Aspect: cellular component
Evidence codes: IBA biological aspect of ancestor

Genes annotated directly (2):
- LSP1 (lipid-binding protein LSP1): part of, IBA
- PIL1 (lipid-binding protein PIL1): part of, IBA
